Organism: Homo sapiens
Source: Human Phenotype Ontology gene annotations

Genes with this phenotype in their diseases (22):
- CDON (cell adhesion associated, oncogene regulated): Semilobar holoprosencephaly (ORPHA:220386, frequent); Midline interhemispheric variant of holoprosencephaly (ORPHA:93926, frequent); Lobar holoprosencephaly (ORPHA:93924, occasional); 1 more
- CRIPTO (cripto, EGF-CFC family member): Semilobar holoprosencephaly (ORPHA:220386, frequent); Midline interhemispheric variant of holoprosencephaly (ORPHA:93926, frequent); Lobar holoprosencephaly (ORPHA:93924, occasional); 1 more
- DISP1 (dispatched RND transporter family member 1): Semilobar holoprosencephaly (ORPHA:220386, frequent); Midline interhemispheric variant of holoprosencephaly (ORPHA:93926, frequent); Lobar holoprosencephaly (ORPHA:93924, occasional); 1 more
- DLL1 (delta like canonical Notch ligand 1): Semilobar holoprosencephaly (ORPHA:220386, frequent); Midline interhemispheric variant of holoprosencephaly (ORPHA:93926, frequent); Lobar holoprosencephaly (ORPHA:93924, occasional); 1 more
- FGF8 (fibroblast growth factor 8): Semilobar holoprosencephaly (ORPHA:220386, frequent); Midline interhemispheric variant of holoprosencephaly (ORPHA:93926, frequent); Lobar holoprosencephaly (ORPHA:93924, occasional); 1 more
- FGFR1 (fibroblast growth factor receptor 1): Semilobar holoprosencephaly (ORPHA:220386, frequent); Lobar holoprosencephaly (ORPHA:93924, occasional)
- FOXH1 (forkhead box H1): Semilobar holoprosencephaly (ORPHA:220386, frequent); Midline interhemispheric variant of holoprosencephaly (ORPHA:93926, frequent); Lobar holoprosencephaly (ORPHA:93924, occasional); 1 more
- GAS1 (growth arrest specific 1): Semilobar holoprosencephaly (ORPHA:220386, frequent); Midline interhemispheric variant of holoprosencephaly (ORPHA:93926, frequent); Lobar holoprosencephaly (ORPHA:93924, occasional); 1 more
- GLI2 (GLI family zinc finger 2): Semilobar holoprosencephaly (ORPHA:220386, frequent); Midline interhemispheric variant of holoprosencephaly (ORPHA:93926, frequent); Lobar holoprosencephaly (ORPHA:93924, occasional); 1 more
- NODAL (nodal growth differentiation factor): Semilobar holoprosencephaly (ORPHA:220386, frequent); Midline interhemispheric variant of holoprosencephaly (ORPHA:93926, frequent); Lobar holoprosencephaly (ORPHA:93924, occasional); 1 more
- PLCH1 (phospholipase C eta 1): Alobar holoprosencephaly (ORPHA:93925, frequent)
- PTCH1 (patched 1): Semilobar holoprosencephaly (ORPHA:220386, frequent); Midline interhemispheric variant of holoprosencephaly (ORPHA:93926, frequent); Lobar holoprosencephaly (ORPHA:93924, occasional); 1 more
- SHH (sonic hedgehog signaling molecule): Semilobar holoprosencephaly (ORPHA:220386, frequent); Midline interhemispheric variant of holoprosencephaly (ORPHA:93926, frequent); Lobar holoprosencephaly (ORPHA:93924, occasional); 1 more
- SIX3 (SIX homeobox 3): Semilobar holoprosencephaly (ORPHA:220386, frequent); Midline interhemispheric variant of holoprosencephaly (ORPHA:93926, frequent); Lobar holoprosencephaly (ORPHA:93924, occasional); 1 more
- SMC1A (structural maintenance of chromosomes 1A): Semilobar holoprosencephaly (ORPHA:220386, frequent)
- STAG2 (STAG2 cohesin complex component): Semilobar holoprosencephaly (ORPHA:220386, frequent); Alobar holoprosencephaly (ORPHA:93925, frequent)
- STIL (STIL centriolar assembly protein): Semilobar holoprosencephaly (ORPHA:220386, frequent); Midline interhemispheric variant of holoprosencephaly (ORPHA:93926, frequent); Lobar holoprosencephaly (ORPHA:93924, occasional); 1 more
- TGIF1 (TGFB induced factor homeobox 1): Semilobar holoprosencephaly (ORPHA:220386, frequent); Midline interhemispheric variant of holoprosencephaly (ORPHA:93926, frequent); Lobar holoprosencephaly (ORPHA:93924, occasional); 1 more
- TUBA1A (tubulin alpha 1a): Tubulinopathy-associated dysgyria (ORPHA:467166, frequent)
- TUBB2B (tubulin beta 2B class IIb): Tubulinopathy-associated dysgyria (ORPHA:467166, frequent)
- TUBB3 (tubulin beta 3 class III): Tubulinopathy-associated dysgyria (ORPHA:467166, frequent)
- ZIC2 (Zic family zinc finger 2): Semilobar holoprosencephaly (ORPHA:220386, frequent); Midline interhemispheric variant of holoprosencephaly (ORPHA:93926, frequent); Lobar holoprosencephaly (ORPHA:93924, occasional); 1 more

Further genes annotated to more specific terms (16):
CILK1, COL25A1, ERBB3, FOXP2, GSX2, KIAA0586, KIF21A, PHOX2A, POU3F3, PROK2, PROKR2, SEMA3A, SMCHD1, UBR5, WSB2, ZSWIM6

Phenotype: Abnormal morphology of the olfactory bulb
An abnormal morphology of the olfactory bulb (bulbus olfactorius), which is involved in olfaction, i.e. the sense of smell.
Identifier: HP:0040327
Parent terms: is a Abnormal forebrain morphology
Child terms with annotated genes: Aplasia of the olfactory bulb (15); Hypoplasia of the olfactory bulb (8)
